# M14.6

Organism: Homo sapiens
Source: BloodGen3 blood transcription modules
Method: co-expression across 16 blood transcriptome conditions

Genes (31):
RBM26 SNRNP70 SNX29 AMT LTO1 CNTRL HEATR5B DHX37 WDR19 HS.452445 PDE3B TSC22D2 LRP5L NAA16 DNAH1 LOC728499 STX2 DFFB NFATC3 NRBP2 ITPR1 AFG3L1P MLLT10 ENGASE NUMA1
RBBP6 TTC13 GUSBP2 TUT4 ZNF767P TENT4A

Module aggregate: A3
